# septin ring organization

Organism: Homo sapiens
Source: Gene Ontology annotations
Aspect: biological process
Evidence codes: IBA biological aspect of ancestor; NAS non-traceable author statement

Control of the formation, spatial distribution, and breakdown of the septin ring.

Genes annotated directly (5):
- DOCK7 (dedicator of cytokinesis 7): involved in, NAS PMID:29467281
- ANLN (anillin, actin binding protein): involved in, IBA
- LRCH3 (leucine rich repeats and calponin homology domain containing 3): involved in, NAS PMID:29467281
- RTKN (rhotekin): involved in, IBA
- MYO6 (myosin VI): involved in, NAS PMID:29467281

Complexes and other annotated entities (1):
- DISP septin regulator complex: involved in, NAS PMID:29467281

Further genes annotated to more specific terms (1):
SEPTIN12

Identifier: GO:0031106
Synonyms: septin ring organisation
Parent terms: is a septin cytoskeleton organization
Child terms with annotated genes: septin ring assembly (2)
